Disease: oocyte maturation defect 11
Species: Homo sapiens
Database: GenCC gene-disease validity submissions
Identifier: MONDO:0030490

Genes (1):
- ASTL (astacin like metalloendopeptidase): limited (autosomal recessive, PanelApp Australia) PMID:34704130
